# Toll-like receptor 2-Toll-like receptor 6 protein complex

Organism: Rattus norvegicus
Source: Gene Ontology annotations
Aspect: cellular component
Evidence codes: IEA electronic annotation; ISO sequence orthology

A heterodimeric protein complex containing Toll-like receptor 2 (TLR2) and Toll-like receptor 6 (TLR6).

Genes annotated directly (2):
- Tlr2 (toll-like receptor 2): part of, ISO
- Tlr6 (toll-like receptor 6): part of, IEA; ISO

Identifier: GO:0035355
Synonyms: TLR2-TLR6 protein complex; TLR2:TLR6 heterodimer; TLR6:TLR2 complex; toll-like receptor TLR6:TLR2 heterodimeric complex
Parent terms: is a plasma membrane signaling receptor complex
